# histone H3K27 monomethyltransferase activity

Organism: Arabidopsis thaliana
Source: Gene Ontology annotations
Aspect: molecular function
Evidence codes: EXP inferred from experiment; IEA electronic annotation

Catalysis of the reaction: L-lysyl27-[histone H3] + S-adenosyl-L-methionine = H+ + N6-methyl-L-lysyl27-[histone H3] + S-adenosyl-L-homocysteine. This reaction is the addition of a single methyl group to the unmethylated lysine residue at position 27 of histone H3, producing histone H3K27me.

Genes annotated directly (2):
- ATXR5 (TRITHORAX-RELATED PROTEIN 5): enables, EXP PMID:35298257; IEA
- ATXR6 (TRITHORAX-RELATED PROTEIN 6): enables, EXP PMID:19503079; EXP PMID:35298257; IEA

Identifier: GO:0140953
Synonyms: histone H3-K27 monomethylase activity; histone H3K27 monomethylase activity; histone lysine N-monomethyltransferase activity (H3-K27 specific)
Parent terms: is a histone H3K27 methyltransferase activity
